# Multiple System Atrophy

Organism: Homo sapiens
Source: Harmonizome dataset HuGE Navigator Gene-Phenotype Associations
Set type: phenotype
Association: gene-phenotype associations by automated GWAS curation
Measurement: genetic association by text-mining

OMIM mapping confirmed by DO. [LS]. (Human Disease Ontology, DOID_4752)

Genes (33):
- SQSTM1 (sequestosome 1)
- FMR1 (fragile X messenger ribonucleoprotein 1)
- EIF4EBP1 (eukaryotic translation initiation factor 4E binding protein 1)
- TBP (TATA-box binding protein)
- PRNP (prion protein (Kanno blood group))
- MSX1 (msh homeobox 1)
- ADH7 (alcohol dehydrogenase 7 (class IV), mu or sigma polypeptide)
- COQ2 (coenzyme Q2, polyprenyltransferase)
- TNF (tumor necrosis factor)
- CST3 (cystatin C)
- COMT (catechol-O-methyltransferase)
- DBH (dopamine beta-hydroxylase)
- ETV6 (ETS variant transcription factor 6)
- GBA1 (glucosylceramidase beta 1)
- SLC1A4 (solute carrier family 1 member 4)
- MCPH1 (microcephalin 1)
- TGFB1 (transforming growth factor beta 1)
- UCHL1 (ubiquitin C-terminal hydrolase L1)
- PRKN (parkin RBR E3 ubiquitin protein ligase)
- LRRK2 (leucine rich repeat kinase 2)
- PINK1 (PTEN induced kinase 1)
- BDNF (brain derived neurotrophic factor)
- SNCA (synuclein alpha)
- IL10 (interleukin 10)
- ICAM1 (intercellular adhesion molecule 1)
- SERPINA3 (serpin family A member 3)
- IL1A (interleukin 1 alpha)
- CACNA1A (calcium voltage-gated channel subunit alpha1 A)
- PPP1R14C (protein phosphatase 1 regulatory inhibitor subunit 14C)
- SHC2 (SHC adaptor protein 2)
- CXCL8 (C-X-C motif chemokine ligand 8)
- IL1B (interleukin 1 beta)
- IL6 (interleukin 6)
